Organism: Homo sapiens
Source: Gene Ontology annotations
Aspect: molecular function
Evidence codes: EXP inferred from experiment; IBA biological aspect of ancestor; IDA direct assay; IEA electronic annotation; TAS traceable author statement

Genes annotated directly (4):
- ALPL (alkaline phosphatase, biomineralization associated): enables, EXP PMID:12162492; IEA
- PPA2 (inorganic pyrophosphatase 2): enables, IDA PMID:27523597; IEA; IBA
- LHPP: enables, IDA PMID:12801912; IEA; IBA
- PPA1 (inorganic pyrophosphatase 1): enables, TAS PMID:10542310; IDA PMID:33036755; IEA; IBA

GO term: inorganic diphosphate phosphatase activity
Catalysis of the reaction: diphosphate + H2O = H+ + 2 phosphate.
Identifier: GO:0004427
Synonyms: inorganic diphosphatase activity
Parent terms: is a pyrophosphatase activity
